Transcription factor: atf-2 (Transcription factor atf-2)
Species: Caenorhabditis elegans
Database: TFLink, small- and large-scale evidence

Targets (1):
lin-48
